acetylserotonin O-methyltransferase activity
Homo sapiens, Gene Ontology annotations

Catalysis of the reaction: S-adenosyl-L-methionine + N-acetylserotonin = S-adenosyl-L-homocysteine + melatonin. Melatonin is also known as N-acetyl-5-methoxytryptamine.

Identifier: GO:0017096
Parent terms: is a O-methyltransferase activity; is a S-adenosylmethionine-dependent methyltransferase activity
Aspect: molecular function
Evidence codes: IBA biological aspect of ancestor; IDA direct assay; IEA electronic annotation

Genes annotated directly (1):
- ASMT (acetylserotonin O-methyltransferase): enables, IDA PMID:22775292; IEA; IBA
